GO term: antiporter activity
Species: Canis lupus familiaris
Database: Gene Ontology annotations
Description: Enables the active transport of a solute across a membrane by a mechanism whereby two or more species are transported in opposite directions in a tightly coupled process not directly linked to a form of energy other than chemiosmotic energy. The reaction is: solute A(out) + solute B(in) = solute A(in) + solute B(out).
Identifier: GO:0015297
Synonyms: countertransporter activity; exchange transporter activity; solute:solute antiporter activity
Parent terms: is a secondary active transmembrane transporter activity
Child terms with annotated genes: acetylcholine:proton antiporter activity (1); solute:inorganic anion antiporter activity (30); ATP:ADP antiporter activity (6); folate:monoatomic anion antiporter activity (1); monoamine:proton antiporter activity (4); polyamine:proton antiporter activity (1); oxoglutarate:malate antiporter activity (1); azole:proton antiporter activity (1); L-lysine:L-arginine antiporter activity (1); metal cation:monoatomic cation antiporter activity (32); bicarbonate:monoatomic anion antiporter activity (13); amino acid:monoatomic cation antiporter activity (3); polyspecific organic cation:proton antiporter activity (2); S-adenosyl-L-methionine:S-adenosyl-L-homocysteine antiporter activity (1); broad specificity neutral L-amino acid:basic L-amino acid antiporter activity (1)
Aspect: molecular function
Evidence codes: IBA biological aspect of ancestor; IEA electronic annotation; ISS sequence or structural similarity

Genes annotated directly (2):
- SLC35D1 (solute carrier family 35 member D1): enables, IBA; IEA
- UCP2 (uncoupling protein 2): enables, IEA; ISS

Genes annotated directly: enables, IEA (26):
SLC9A9, SLC6A4, SLC9A8, SLC9B1, SLC9A5, SLC9A1, SLC47A1, SLC1A5, CLCN4, SLC25A15, ALDH3A2, SLC9A4, SLC9D1, SLC7A5, SLC47A2, SLC9A3, SLC9A2, SLC22A6, SLC7A9, SLC35A1, SLC7A8, SLC9C1, SLC9A7, SLC9A6, SLC9B2,
SLC9C2

Genes annotated directly: enables, IBA (7):
SLC35H1 SLC25A42 SLC35E1 SLC35E2 SLC35D2 SLC35C1 SLC35D3

Further genes annotated to more specific terms (62):
A0A8I3Q5C3, CELSR3, CLCN3, CLCN7, GHITM, LETM1, LOC490131, SLC11A1, SLC18A1, SLC18A2, SLC18A3, SLC18B1, SLC19A1, SLC22A11, SLC24A1, SLC24A2, SLC24A3, SLC24A4, SLC24A5, SLC25A11, SLC25A12, SLC25A14, SLC25A23, SLC25A26, SLC25A31,
SLC25A4, SLC25A41, SLC25A5, SLC25A6, SLC26A1, SLC26A11, SLC26A2, SLC26A4, SLC26A5, SLC26A7, SLC26A8, SLC26A9, SLC30A1, SLC30A10, SLC30A8, SLC32A1, SLC35B1, SLC37A1, SLC37A2, SLC37A4, SLC38A3, SLC41A1, SLC4A1, SLC4A10, SLC4A11,
SLC4A2, SLC4A3, SLC4A4, SLC4A5, SLC4A7, SLC4A8, SLC4A9, SLC7A6, SLC8A1, SLC8A2, SLC8A3, SLC8B1
